SAP18 (Homo sapiens): relations recorded in MSigDB transcription factor motif sets

SAP18 has its expression controlled by ESRRA; NRF1; PITX2.